Organism: Homo sapiens
Source: ChEA3 tissue library, breast
Content: genes co-expressed with the factor in samples of this tissue

Co-expressed genes (300):
DLX1 CLVS2 GLRB RP11-357E16.1 CHGB NPY HOXD11 DNASE2B MTCO1P55 RP11-434D2.9 XKRY MEGF10 SYNPO2L CFAP276 RP11-751K21.1 RALYL ITGB1BP2 HS6ST2 RPS4Y1 AKR7A3 HOXD13 DIO1 ZNF79 RGS5 CCDC181
RP11-480G7.2 XKRYP7 KDELR3 RP11-328P23.3 IRS4 GPR151 PRAF2 ADAM29 MPI RP5-1065J22.4 NDUFB10 RP1-313L4.4 TMOD4 CFAP47 NDUFS7 SCUBE2 RP11-67H24.1 RTL10 CDHR3 RPL15P4 DIPK1A BRAT1 EIF5P2 PRKACB NT5DC1
NEK10 NDUFB9P1 PON2 CACNA2D3 RP11-777B9.1 RP11-203L2.3 ALX1 FAM217A TMEM215 GLT8D1 SLC25A12 OR4A14P RP6-24A23.6 HOXB8 CIBAR1P1 MPDU1 FKBP2 CFAP95 TSPAN1 EN2 LNP1 MAP3K12 RPL17P35 FGF10 CCDC17
NKX6-1 CICP16 UQCC6 CRYGD HSFY3P ADGRB2 RP5-1099C19.2 BSN RCBTB1 RNF167 DRC9 RP11-1079K10.1 CTB-180A7.8 ZIC5 PDZPH1P FGF14 NANOGP3 SP9 HSPB9 ATP5PF TMEM47 CPB1 MRPL37 DDX3Y NAXE
SLC10A5 PEBP4 CSPG5 PUDPP1 PEX5L PRYP1 PI15 PHGR1 IDH3B HOXC4 RP11-345F18.1 FOXG1 TMEM59L HOXB6 NT5C3B ID1 RP1-95L4.4 PTPRT MED15P5 GRIA2 CTC-281F24.5 RP11-1166P10.6 HEY1 MSH4 LEAP2
SNX32 SLC43A1 RP11-812E19.13 CTAG2 ID3 TTLL11 C6orf52 DYNLT2 RP11-328P23.2 SEMA6A CTC-428G20.1 REM2 POU4F1 AL365181.1 AOC2 MTATP6P15 TRBV20OR9-2 ROBO2 CDH16 VPS37D SAXO1 AC006014.8 MRM1 SLFNL1 ZCCHC18
RPS15 DNAJC12 RAB6B KIF5C ANO4 TLE4 WDR38 FAM86KP PRSS12 SLITRK6 RPL23AP42 NRIP3 RPSAP65 AC007562.1 HPN NAT1 FAM25BP RP11-350E12.5 PHOX2A KRABD2 SLC25A39 LENEP CNIH2 CYFIP2 CNN2P1
PHKA1P1 HOXB5 DNAJC7 CNTN4 SERGEF TRIM41 ZSCAN23 NAA38 DASS-161H22.6 QRFPR PITX3 RPL23AP3 ACTL7A CENPS-CORT SOX21 GAST JPH3 FAM219B IGF2BP1 TSEN15P3 RP11-113D6.3 RP11-788A1.1 RP1-144C9.2 PPY OR10B1P
IFNA5 CTBP2P3 RP11-347H15.6 SYF2P1 TLCD3A TOMM22P3 PRSS3P5 CTD-2021A8.2 CDRT15 IL40 WBP1LP11 HTR1A KRTAP9-12P RP11-566K19.8 RP11-158C21.2 RPL12P45 AC016696.1 ZACNP1 RP11-12D5.3 IGHV3-54 SLC6A18 SDHCP1 RPL12P40 RPL30P6 RP11-139E19.2
KRTAP12-4 HMGN2P21 H1-7 FKBP4P8 RP11-758I14.2 IL27 OR7E97P RP11-457P14.6 NAP1L4P2 OR5F2P RP11-643N23.2 RP5-1014O16.1 OR51A5P SCRT1 SLC66A2P1 RP4-620E11.5 ASIP KRT35 RPN1 AC114783.1 KRTAP10-12 LMO1 OGFOD1P1 RP11-136I13.1 RPL6P2
OR7A10 FTLP16 AC006326.3 RP11-832N8.1 PSMA3P1 MYO1H SLC22A11 PON3 SESN3 KCNV2 OR13J1 KRT3 RP6-29D12.2 AC010184.1 GPHB5 CLIC4P3 OR2J3 KRT18P14 CFL1P8 KRT8P29 ERVW-2 GSTM2P1 CD300C KDM5D HOXC13
PRM2 MANF PEX39 USP9Y GLRA4 GEMIN8P3 GPS2 OR10H5 OR6C75 RPL23AP83 TEX44 TRGV5P OR5M3 LETM1P2 CHCHD4P5 RP11-368M16.6 ALG1L12P MTND4P8 SLC29A4P1 HSD17B7P2 FKBP4P7 AC005255.6 DDRGK1 OR7E154P TSEN2P1

Transcription factor: DLX2 (distal-less homeobox 2)
